Organism: Homo sapiens
Source: miEAA, miRWalk Pathways mature

microRNAs (173):
hsa-miR-139-5p, hsa-miR-149-3p, hsa-miR-503-5p, hsa-miR-34c-5p, hsa-let-7c, hsa-miR-200c-3p, hsa-miR-302b-3p, hsa-miR-379-5p, hsa-miR-708-5p, hsa-miR-302d-3p, hsa-miR-23a-3p, hsa-miR-484, hsa-miR-302c-3p, hsa-miR-148a-3p, hsa-miR-519e-3p, hsa-miR-654-3p, hsa-miR-200a-3p, hsa-miR-1229-3p, hsa-miR-625-5p, hsa-miR-30a-5p, hsa-miR-423-5p, hsa-miR-30b-5p, hsa-miR-196a-5p, hsa-miR-99a-5p, hsa-miR-590-3p,
hsa-miR-211-5p, hsa-miR-9-5p, hsa-miR-320b, hsa-let-7g-5p, hsa-miR-28-5p, hsa-miR-191-5p, hsa-miR-221-3p, hsa-miR-1-3p, hsa-miR-331-3p, hsa-miR-195-5p, hsa-miR-615-3p, hsa-miR-330-5p, hsa-miR-141-3p, hsa-miR-199a-3p, hsa-miR-106a-5p, hsa-miR-92a-3p, hsa-let-7b-5p, hsa-miR-296-5p, hsa-miR-192-5p, hsa-miR-363-3p, hsa-miR-429, hsa-miR-24-3p, hsa-miR-152-3p, hsa-miR-151a-3p, hsa-miR-125a-5p,
hsa-miR-186-5p, hsa-miR-126-3p, hsa-miR-519a-3p, hsa-miR-30c-5p, hsa-miR-515-3p, hsa-miR-185-5p, hsa-let-7a-5p, hsa-miR-208a-3p, hsa-miR-454-5p, hsa-miR-15a-5p, hsa-miR-222-3p, hsa-miR-100-5p, hsa-miR-143-3p, hsa-miR-21-5p, hsa-miR-29b-3p, hsa-miR-20b-5p, hsa-miR-337-3p, hsa-miR-155-5p, hsa-miR-135a-5p, hsa-miR-193b-3p, hsa-miR-93-3p, hsa-miR-299-5p, hsa-miR-34a-5p, hsa-miR-31-5p, hsa-miR-519b-3p,
hsa-miR-93-5p, hsa-miR-29a-3p, hsa-miR-149-5p, hsa-miR-26b-5p, hsa-miR-744-5p, hsa-miR-505-5p, hsa-let-7i-5p, hsa-miR-181c-5p, hsa-miR-92b-3p, hsa-miR-449c-5p, hsa-miR-125b-5p, hsa-miR-520h, hsa-miR-215-5p, hsa-miR-99b-5p, hsa-miR-124-3p, hsa-miR-1180-3p, hsa-miR-569, hsa-miR-378a-5p, hsa-miR-296-3p, hsa-miR-433-3p, hsa-miR-197-3p, hsa-miR-16-5p, hsa-miR-145-5p, hsa-miR-106b-5p, hsa-miR-345-5p,
hsa-miR-520a-3p, hsa-miR-942-5p, hsa-miR-1226-5p, hsa-miR-335-5p, hsa-miR-128-3p, hsa-miR-378a-3p, hsa-miR-346, hsa-miR-372-3p, hsa-miR-302a-3p, hsa-let-7e-5p, hsa-miR-190a-5p, hsa-let-7d-5p, hsa-miR-7-5p, hsa-miR-34b-5p, hsa-miR-148b-3p, hsa-let-7f-5p, hsa-miR-27a-3p, hsa-miR-29c-3p, hsa-miR-34b-3p, hsa-miR-15b-5p, hsa-miR-184, hsa-miR-218-5p, hsa-miR-451a, hsa-miR-210-3p, hsa-miR-181b-5p,
hsa-miR-10a-5p, hsa-miR-365a-3p, hsa-miR-374b-5p, hsa-miR-877-3p, hsa-miR-182-5p, hsa-miR-132-3p, hsa-miR-520b-3p, hsa-miR-217-5p, hsa-miR-181a-5p, hsa-miR-33a-5p, hsa-miR-204-5p, hsa-miR-424-5p, hsa-miR-519d-3p, hsa-miR-23b-3p, hsa-miR-26a-5p, hsa-miR-17-5p, hsa-miR-1296-5p, hsa-miR-320a-3p, hsa-miR-18a-3p, hsa-miR-639, hsa-let-7c-5p, hsa-miR-101-3p, hsa-miR-208b-3p, hsa-miR-1260b, hsa-miR-766-3p,
hsa-miR-324-3p, hsa-miR-423-3p, hsa-miR-96-5p, hsa-miR-572, hsa-miR-199a-5p, hsa-miR-10b-5p, hsa-miR-223-3p, hsa-miR-103a-3p, hsa-miR-146a-5p, hsa-miR-122-5p, hsa-miR-200b-3p, hsa-miR-425-5p, hsa-miR-324-5p, hsa-miR-298, hsa-miR-769-5p, hsa-miR-214-3p, hsa-miR-144-3p, hsa-miR-519c-3p, hsa-miR-98-5p, hsa-miR-146b-5p, hsa-miR-483-5p, hsa-miR-657, hsa-miR-20a-5p

microRNA set: P00036 Interleukin signaling pathway
